# STK16 (serine/threonine kinase 16)

Organism: Homo sapiens
Source: KEA3, Cheng.PPI library
Content: binding partners compiled by Cheng and colleagues

Interacting proteins (23):
- ADAMTSL4 (ADAMTS like 4)
- CSNK2B (casein kinase 2 beta)
- EBLN2 (endogenous Bornavirus like nucleoprotein 2)
- ELK1 (ETS transcription factor ELK1)
- EXT2 (exostosin glycosyltransferase 2)
- HDAC4 (histone deacetylase 4)
- HNF4A (hepatocyte nuclear factor 4 alpha)
- ICA1 (islet cell autoantigen 1)
- IKBKE (inhibitor of nuclear factor kappa B kinase subunit epsilon)
- KCTD17 (potassium channel tetramerization domain containing 17)
- MBP (myelin basic protein)
- MELK (maternal embryonic leucine zipper kinase)
- MKKS (MKKS centrosomal shuttling protein)
- NAGK (N-acetylglucosamine kinase)
- PASK (PAS domain containing serine/threonine kinase)
- PGAM1 (phosphoglycerate mutase 1)
- ROCK2 (Rho associated coiled-coil containing protein kinase 2)
- RPIA (ribose 5-phosphate isomerase A)
- SIRT5 (sirtuin 5)
- SNRK (SNF related kinase)
- SNRPN (small nuclear ribonucleoprotein polypeptide N)
- TGIF1 (TGFB induced factor homeobox 1)
- VHL (von Hippel-Lindau tumor suppressor)
